UTP-C complex
Aspergillus nidulans FGSC A4, Gene Ontology annotations

A protein complex that forms a subcomplex of the 90S preribosome. In S. cerevisiae, it is composed of Rrp7p, Utp22p, Ckb1p, Cka1p, Ckb2p and Cka2p.

Identifier: GO:0034456
Synonyms: Rrp7p-containing subcomplex of 90S preribosome
Parent terms: is a nuclear protein-containing complex; part of nucleolus; part of 90S preribosome
Aspect: cellular component
Evidence codes: IBA biological aspect of ancestor

Genes annotated directly (3):
- ANIA_03455 (rRNA-processing protein UTP22): part of, IBA
- ANIA_10546 (casein kinase II subunit beta): part of, IBA
- ANIA_01272 (casein kinase II subunit beta family protein): part of, IBA
